# HES7 (hes family bHLH transcription factor 7)

Organism: Homo sapiens
Source: ChEA3 tissue library, adipose
Content: genes co-expressed with the factor in samples of this tissue

Co-expressed genes (300):
NOP56, HS3ST1, CTC1, NFATC2IP, CYTH2, SIAE, SCAND3, GNL3, TRMT44, HINT3, ADCY9, TMC5, AC004386.4, H2BC8, CDC5L, UBAP2, C12orf57, CCNL1, NOP58, COX7C, SLC31A2, WBP1, EIF4A2, H4C14, H4C16,
H2BC21, PLAG1, RPS23P8, TAF1D, SLC4A1, H2AX, ZNF75A, RACK1, DDX39B, H2BC6, CCAR1, RP11-154D6.2, MYO10, RPL13, FAM149A, AARS1P1, ABC8-43014700C16.1, AC005042.1, AC006335.10, AC006499.9, AC007322.3, AC007322.5, AC007742.3, AC008622.1, AC009121.1,
LINC03052, AC010086.5, AC010141.8, AC010154.2, AC010518.3, AC011380.1, AC012363.1, AC016734.1, AC017019.1, AC018902.1, AC022210.1, AC026449.1, AC055866.1, AC063956.1, AC063956.2, AC069157.1, AC069499.1, AC073130.2, AC087651.1, AC091304.1, AC097463.2, AC098784.1, AC104581.1, AC105009.1, AC126407.1,
AC127391.3, AF196972.10, AL049872.1, AL133475.1, AL135842.1, AL138751.1, AL158839.1, AL162426.1, AL356135.1, AP000350.7, AP001506.1, AP001888.1, BTG4P1, CDY12P, CDY13P, CDY15P, CDY19P, CDY8P, CH17-184J24.2, CH17-184J24.3, CH17-184J24.4, CH17-184J24.5, CH17-220P3.1, CH17-220P3.2, CH17-220P3.3,
CH17-223I5.1, CH17-223I5.7, CLUHP2, COX6CP8, CR759815.1, CR847794.1, CT476828.1, CT476828.10, CT476828.12, CT476828.13, CT476828.14, CT476828.15, CT476828.16, CT476828.17, CT476828.18, CT476828.19, CT476828.2, CT476828.23, CT476828.24, CT476828.25, CT476828.3, CT476828.4, CT476828.6, CT476828.7, CT476828.8,
CT476828.9, CT47A10, CT47A2, CT47A3, CT47A4, CT47A5, CT47A6, CT47A8, CT47A9, CTA-125H2.3, CTD-2031P19.4, CTD-2057D4.2, CTD-2194M22.1, CTD-2230M5.1, CTD-2526A2.6, CTD-3216D2.4, CU104787.1, DASS-23B5.2, DAZ3, DEFB105B, DEFB106B, DEFB113, DEFB117, DNAJC19P3, DNM1P30,
DUX4L10, DUX4L11, DUX4L12, DUX4L14, DUX4L15, DUX4L21, DBET, FABP5P13, FCF1P9, GNG5P1, GS1-309P15.3, GU182338.2, GU182343.7, GU182353.5, GU182354.3, GU182354.5, GU182355.5, GU182358.3, GU182360.3, HLA-N, HSFY6P, HSFY7P, HSFY8P, IGHD1-1, IGHD1-14,
IGHD1-20, IGHD1-26, IGHD1-7, IGHD1OR15-1A, IGHD1OR15-1B, IGHD2-21, IGHD2OR15-2A, IGHD2OR15-2B, IGHD3-16, IGHD3-22, IGHD4-11, IGHD4-17, IGHD4-23, IGHD4-4, IGHD4OR15-4A, IGHD4OR15-4B, IGHD5-12, IGHD5-18, IGHD5-24, IGHD5-5, IGHD5OR15-5A, IGHD5OR15-5B, IGHD6-13, IGHD6-19, IGHD6-25,
IGHD6-6, IGHD7-27, IGHV1OR16-2, IGHVII-1-1, IGHVII-15-1, IGHVII-26-2, IGHVII-46-1, IGHVII-49-1, IGHVII-53-1, IGHVII-62-1, IGHVII-65-1, IGHVII-67-1, IGHVIII-22-2, IGHVIII-25-1, IGHVIII-26-1, IGHVIII-47-1, IGHVIII-5-1, IGHVIII-5-2, IGHVIII-67-2, IGHVIII-82, IGHVIV-44-1, IGKV1-22, IGKV1-35, IGKV2-19, IGKV2-38,
IGKV2D-19, IGKV2D-36, IGKV3-34, IGLV3-30, IGLV3-31, IGLVI-42, IGLVIV-66-1, IGLVVI-22-1, KB-1582A10.2, KRT18P53, KRTAP19-10P, KRTAP19-11P, KRTAP19-9P, KRTAP20-4, KRTAP9-10P, KRTAP9-11P, KSR1P1, LL22NC03-23C6.15, LL22NC03-84E4.8, MED13P1, MICG, MOB1AP2, MRPS18BP1, MTCO1P56, MTCO2P32,
MTCO3P46, MTND1P1, MTND2P3, MTND3P3, MTND6P1, NMTRS-TGA3-1, NUP210P2, OFD1P13Y, OFD1P16Y, OFD1P9Y, OR2AD1P, OR2AS2P, OR2B4P, OR4M2, OR5T1, OR5T2, OR5T3, OR8I4P, PGBD4P5, PRAMEF28P, PRAMEF35P, PRYP2, RAB9AP2, RAB9AP5, RBBP4P6,
RBMY2KP, RBMY3AP, REXO1L5P, REXO1L9P, RP1-197O17.3, RP1-300I2.3, RP1-37N7.7, RP1-66C13.1, RP1-66C13.2, RP1-81D8.6, RP1-85D24.4, RP1-91N13.1, RP11-105L10.1, RP11-108F14.1, RP11-110F24.1, RP11-118E9.1, RP11-12K11.1, RP11-1437A8.2, RP11-1437A8.7, RP11-144A16.5, RP11-145M9.2, RP11-147B8.2, RP11-147B8.3, RP11-157B13.10, RP11-17E15.1
